thiamine transmembrane transporter activity
Sus scrofa, Gene Ontology annotations

Enables the transfer of thiamine from one side of a membrane to the other. Thiamine is vitamin B1, a water soluble vitamin present in fresh vegetables and meats, especially liver.

Identifier: GO:0015234
Synonyms: thiamin permease activity; thiamin transmembrane transporter activity; thiamine permease activity; vitamin B1 transporter activity
Parent terms: is a vitamin transmembrane transporter activity; is a azole transmembrane transporter activity; is a sulfur compound transmembrane transporter activity
Child terms with annotated genes: thiamine pyrophosphate transmembrane transporter activity (2)
Aspect: molecular function
Evidence codes: IBA biological aspect of ancestor; IEA electronic annotation; ISS sequence or structural similarity

Genes annotated directly (4):
- SLC19A2 (solute carrier family 19 member 2): enables, IBA; IEA
- SLC22A2 (solute carrier family 22 member 2): enables, IEA; ISS
- SLC22A1 (solute carrier family 22 member 1): enables, IEA
- SLC19A3 (solute carrier family 19 member 3): enables, IBA; IEA

Further genes annotated to more specific terms (2):
SLC44A4, SLC25A19
